Gene set: hsa-miR-20a
Species: Homo sapiens
Database: Harmonizome dataset TargetScan Predicted Nonconserved microRNA Targets
Description: microRNA 20a. microRNAs (miRNAs) are short (20-24 nt) non-coding RNAs that are involved in post-transcriptional regulation of gene expression in multicellular organisms by affecting both the stability and translation of mRNAs. miRNAs are transcribed by RNA polymerase II as part of capped and polyadenylated primary transcripts (pri-miRNAs) that can be either protein-coding or non-coding. The primary transcript is cleaved by the Drosha ribonuclease III enzyme to produce an approximately 70-nt stem-loop precursor miRNA (pre-miRNA), which is further cleaved by the cytoplasmic Dicer ribonuclease to generate the mature miRNA and antisense miRNA star (miRNA*) products. The mature miRNA is incorporated into a RNA-induced silencing complex (RISC), which recognizes target mRNAs through imperfect base pairing with the miRNA and most commonly results in translational inhibition or destabilization of the target mRNA. The RefSeq represents the predicted microRNA stem-loop. [provided by RefSeq, Sep 2009] (NCBI Entrez Gene Database, 406982)
Link: http://www.targetscan.org/cgi-bin/targetscan/vert_70/targetscan.cgi?mirg=hsa-miR-20a
Set type: microRNA
Association: target gene-microRNA associations predicted using nonconserved miRNA seed sequences
Measurement: association by computational motif search

Genes (351):
AUNIP, ATP12A, C2CD4A, STARD8, TRDN, TGM2, DUSP18, NR2E3, MAP10, KAZN, CNRIP1, CERCAM, GLO1, LMOD3, MCHR2, C18orf32, GPATCH2, ZIM3, WWP2, FGL2, RPL17-C18orf32, VPS53, MRPL24, TM2D2, ITSN2,
AGTPBP1, CHP2, BTN3A1, MMP3, FIGNL1, MUC17, CNTNAP3B, LIN7B, OLIG1, GABRA1, REEP5, PPP2R1B, SGMS1, SDC2, SPACA4, KLHL2, AGFG1, ZSCAN26, CXCL6, SUSD1, CNTNAP3, MMAA, PNPLA4, RBM34, SLC12A3,
GINS4, RNF11, PKHD1, GBP3, MTPAP, TRIM55, SERF1A, ABT1, CYP2U1, RNASEL, LSM5, ADAMTSL5, AP4S1, SERF1B, MIOS, RCCD1, XIRP2, BBIP1, SFR1, NIPA1, GCA, PNPO, MRPL43, MRGPRX3, LTV1,
SYT10, NMUR2, CEP70, FKBP5, ERAP1, VSX1, COX8C, DPYD, VCPKMT, TMEM138, PTH, PDE1B, CLEC4D, C9orf72, SLC11A1, BCL2L15, AGGF1, FAM53A, KRT23, DPY19L3, ABCA10, CAAP1, RD3, NPHP3, MSTO1,
COMMD6, ZNF74, TBC1D8B, MED17, FNBP1L, GNB4, TMEM192, SYT16, SLC2A2, EPHA5, DLEC1, VWA8, STOM, C8orf34, PSG3, FBXO31, ANTXR1, KCNH8, BCL10, CTSS, SZT2, SENP1, NXF1, TRAF4, ADAT2,
NR2C2AP, ALG6, RPGR, CTSK, C1orf52, CNTN3, KLK7, RNH1, CLEC12B, HIP1R, UTS2B, MPZL2, PEX16, PCDH15, ZKSCAN4, MSR1, KRT76, EDA2R, EIF2S1, GGCX, NFE2L1, CTAGE4, IFIT5, ARHGAP5, CASP8,
FBXL22, GNPDA2, LONP2, CTAGE9, IHO1, PIGM, PATE2, SHTN1, UFD1, GALNT3, GNPTAB, TMEM154, PXDN, ABCG2, MYO5C, SCLT1, ZNF239, PCDHA2, PCDHA11, PCDHAC1, CNOT4, ARSL, BUD23, RPS6KA5, PON2,
PCDHA8, ESR1, GPCPD1, PCDHA12, CTAGE6, CAMK2N1, PCDHA4, NSD2, PCDHA7, PCDHA5, PCDHA6, PCDHA1, NLRP3, PCDHA9, GOLM1, PCDHA3, PCDHAC2, PCDHA10, PCDHA13, CMTR2, NPL, TNFRSF10B, NFATC2IP, PDZD11, ARL13B,
OLFM3, APRG1, DORIP1, AHCTF1, MAGI3, PUDP, MYO10, ZNF12, CLXN, ABRA, NOSTRIN, ANGEL2, SDHAF2, TEX56P, ENSA, F2RL3, H2AJ, C21orf58, NAPEPLD, CYP4V2, HTR5A, CPNE1, PELO, TRIM22, MVK,
ADHFE1, SCN2B, SCARA5, SART1, RBM12B, RSAD2, INPP5F, PAF1, PF4V1, UBE2B, BDH1, SPARC, MYO19, APOBEC4, LRRC10, PDGFD, KATNAL1, UCP3, GUCY1A1, FBXL5, BCL2, DMP1, PRDM6, DNAH12, FCMR,
LAMTOR5, ZNF445, PPP3CA, SRGAP2, CCDC137, CYP4F3, LIAS, ATP2B1, USP47, RNASEH2B, RFXAP, MLC1, APBB2, VPS26A, METTL14, FBXO40, HRH4, MICU3, SPIDR, SUGP2, COA5, FBLN1, EIF5A2, C16orf89, FIBIN,
TCEAL7, ITPRID2, MMP23B, KIAA0319, AGTR2, SPECC1, SCRN3, USP9X, KMT5B, ZFP3, ZBTB38, RASSF6, STK33, ALDH9A1, MAN1C1, C6orf141, SEMA4D, TSEN2, PAG1, AGA, STBD1, THEM4, LRRC45, MRNIP, SLC35F5,
TMEM220, DHRS12, OR7D2, SLTM, BRWD1, PLEKHG7, OR2W5, HESX1, NPM1, CHRFAM7A, LINC01565, NFATC4, NIBAN1, AOPEP, DCUN1D5, HNF4G, PTGER3, TMEM267, DNM1L, CHRNA7, ZNF473, ESS2, C3orf52, ZNF671, BTN3A2,
STK11IP, SCCPDH, P2RY6, C8A, PLIN1, IPO8, RBBP7, C11orf58, ANKRD28, EEPD1, PTGER4, GPR82, MOG, LHFPL3, CLSTN1, FAM110C, CYBRD1, S1PR2, SMAD1, WDR33, SOD2, ZNF566, GALK2, LOC100130705, AADAC,
HARS1
